Disease: Brachyolmia-amelogenesis imperfecta syndrome
Species: Homo sapiens
Database: Orphanet rare diseases and associated genes
Description: An exceedingly rare form of brachyolmia, characterized by mild platyspondyly, broad ilia, elongated femoral necks with coxa valga, scoliosis, and short trunked short stature associated with amelogenesis imperfecta of both primary and permanent dentition.
Identifier: ORPHA:2899
Parent terms: is a Brachyolmia; is a Malformation syndrome with odontal and/or periodontal component; is a Genetic malformation syndrome with odontal and/or periodontal component

Associated genes (1):
- LTBP3 (latent transforming growth factor beta binding protein 3): disease-causing germline mutation(s), PMID:25669657
